Organism: Homo sapiens
Source: Enrichr library Rare Diseases AutoRIF ARCHS4 Predictions
Set type: genes associated with a disease
Resource: https://amp.pharm.mssm.edu/geneshot/

Genes (200):
ABCA12, ACOD1, ADORA2A, ALDH3B1, ALOX12B, ALOXE3, AMPD3, AQP3, ARHGEF10, ARK2C, ASPRV1, ATF6, C11orf16, C1orf87, CALML5, CASP14, CATSPERD, CCDC17, CCDC190, CCDC33, CCDC78, CCL3L3, CCRL2, CD164L2, CD274,
CDHR3, CDSN, CERS3, CFAP100, CFAP141, CFAP157, CFAP251, CFAP43, CFAP45, CFAP65, CFAP70, CFAP73, CIBAR2, CIMAP1B, CIMIP1, CLCA2, CLXN, CNFN, CNGA4, COG8, CR392000.1, CROCC2, CSF2RA, CTC-518B2.8, CWH43,
CXCL3, CXCL8, CYP2F1, CYP4B1, DCDC2B, DEFB4A, DEFB4B, DNAAF1, DNAAF8, DNAH12, DNAH3, DNAH5, DNAH9, DNAI1, DNAI2, DRC3, DSC1, DSG3, DUOX1, DUOXA1, EHD1, ETV3, FAM216B, FAM25A, FEM1A,
FOXJ1, G0S2, GAS2L2, GCM1, GJB2, GJB6, GPR137B, GPR84, IBA57, ICAM1, IER3, IL10, IL1A, IL1B, IL1RN, IL22, IL26, IL27, IL36G, IL36RN, IRAK2, IVL, KLK13, KLK7, KPRP,
KRT1, KRT10, KRT14, KRT16, KRT6A, KRT6B, KRT6C, KRTDAP, LCE1F, LCE2A, LCE2C, LCE2D, LCE3D, LDLRAD1, LGALS7, LIPN, LOC102723475, LRRC10B, LRRC23, LRRC46, LRRC71, LY6G6C, LYPD3, MAPK15, MMP19,
MS4A8, NCCRP1, NFKB1, NFKBIZ, NINJ1, NIPAL4, NWD1, OASL, ODAD1, PFKFB3, PGLYRP3, PGLYRP4, PI3, PLA2G2F, PLA2G4D, PLA2G4E, PLAUR, PLEKHS1, PPARG, PTGS2, RNF19B, ROPN1L, RP1-20N18.10, RP11-329N22.2, RP11-467J12.4,
RSPH1, S100A7, S100A7A, SACK1C, SAXO2, SBSN, SCGB1A1, SERPINB12, SERPINB2, SERPINB3, SERPINB4, SLURP1, SNTN, SOCS3, SOD2, SPATA18, SPEF1, SPINK5, SPRR1A, SPRR1B, SPRR2A, SPRR2B, SPRR2D, SPRR2E, SPRR2F,
SPRR2G, SULT2B1, TEKT1, TGM1, TICAM1, TMEM190, TNFSF8, TNIP3, TPPP3, TRAF1, TRBV30, TRIM29, TRPV4, TSPAN1, TUBA4B, UBXN10, VDAC1P8, VWA3B, WDR38, WFDC5, WFDC6, ZC3H12A, ZMYND10, ZNF493, ZNF750

Gene list: Cold contact urticaria
